pheochromocytoma
Homo sapiens, DISEASES (Jensen lab), knowledge channel; confidence from 1 to 5

An endocrine organ benign neoplasm that arises within the adrenal medulla, releasing epinephrines and norepinephrines hormones that cause either episodic or persistent high blood pressure.

Identifier: DOID:0050771
Synonyms: phaeochromocytoma; pheochromocytomas
Parent terms: is a endocrine organ benign neoplasm
Child terms with annotated genes: paraganglioma (7)

Genes annotated directly: confidence 5, MedlinePlus (7):
VHL, KIF1B, SDHD, TMEM127, RET, SDHB, SDHA
